Organism: Homo sapiens
Source: Enrichr library Human Phenotype Ontology
Set type: genes associated with a phenotype
Resource: http://www.human-phenotype-ontology.org/

Genes (23):
PANK2, CDIN1, EPB42, SC5D, SPTB, VPS13A, SPTA1, CDAN1, ANK1, GATA1, STOM, SLC4A1, ABCG8, ABCG5, XK, ADAMTS13, RHAG, CYP4F22, GP1BA, EPB41, MTTP, APOB, UMPS

Gene list: Poikilocytosis (HP:0004447)
